Organism: Rattus norvegicus
Source: Rat Genome Database disease ontology annotations
Evidence codes: ISO sequence orthology

Genes annotated directly (8):
- RT1-Ba (RT1 class II, locus Ba): susceptibility, ISO PMID:7883595
- Nat2 (N-acetyltransferase 2): treatment, ISO PMID:9170150
- Cybb (cytochrome b-245 beta chain): ISO from ClinVar PMID:25741868
- Anxa1 (annexin A1): ISO PMID:20701627
- Cd40 (CD40 molecule): ISO PMID:18050371
- Ogg1 (8-oxoguanine DNA glycosylase): ISO from CTD PMID:33072095
- Cd40lg (CD40 ligand): ISO PMID:18050371
- Il17a (interleukin 17A): ISO PMID:20493423

Disease: Discoid Lupus Erythematosus
A chronic form of CUTANEOUS LUPUS ERYTHEMATOSUS in which the skin lesions mimic those of the systemic form but in which systemic signs are rare. It is characterized by the presence of discoid skin plaques showing varying degrees of edema, erythema, scaliness, follicular plugging, and skin atrophy. Lesions are surrounded by an elevated erythematous border. The condition typically involves the face and scalp, but widespread dissemination may occur.
Identifier: DOID:9006779
Synonyms: Lupus Erythematosus, Chronic Cutaneous
Parent terms: is a cutaneous lupus erythematosus
